Transcription factor: RELB (RELB proto-oncogene, NF-kB subunit)
Organism: Homo sapiens
Source: UniBind robust binding sites (part 1 of 4)
Method: ChIP-seq peaks with a well-placed motif match, within 1000 bases of a transcription start site; from most of the collection's experiments

Genes with a site, most supported first (9996):
MTCO3P12, MTATP8P1, MTATP6P1, ISG15, HES4, LOC100288175, GNB1, GNB1-DT, FAAP20, SKI, KCNAB2, RNF207, ENSG00000226944, ACOT7, PLEKHG5, THAP3, CAMTA1, ENSG00000237436, TNFRSF9, PIK3CD-AS1, PIK3CD-AS2, PIK3CD, LZIC, NMNAT1, AL357140.2,
PGD, CENPS, CENPS-CORT, AL139424.1, MTHFR, CLCN6, SZRD1, NECAP2, RCC2, ENSG00000290096, MICOS10, ENSG00000158747, MICOS10-DT, ENSG00000270136, NBPF3, RAP1GAP, LINC00339, LINC01635, ENSG00000289694, GALE, RPS6KA1, ENSG00000289452, PIGV, FGR, MED18,
EPB41, ADGRB2, PTP4A2, LOC128031832, CCDC28B, TSLIG1, RBBP4, NHSL3, TMEM54, TRAPPC3, MAP7D1, AKIRIN1, MACF1, HIVEP3, ERMAP, SVBP, LOC107984948, RNU5D-1, DYNLT4, ENSG00000290041, BTBD19, LINC01144, TESK2, ENSG00000288208, TMEM69,
ENSG00000227857, FOXD2, FAM151A, USP24, PLPP3, HSD52, NFIA, ALG6, JAK1, IL23R, BCL10, ENSG00000223653, KYAT3, RBMXL1, GBP4, AC099063.4, LRRC8B, AL596214.1, LINC02609, DIPK1A, ENSG00000289544, LOC124904219, RPL36AP11, DR1, ENSG00000223745,
CDC14A, VCAM1, EXTL2, SLC30A7, STXBP3, TAF13, CSF1, CEPT1, DRAM2, DDX20, LOC101928718, SLC16A1, ENSG00000226419, TRIM33, NRAS, CD58, TTF2, PRKAB2, ENSG00000180867, AC242426.2, BOLA1, H2AC21, ANP32E, ENSG00000203804, ZNF687,
ZNF687-AS1, RFX5, RFX5-AS1, AL589765.6, C2CD4D, S100A6, CHTOP, ENSG00000271853, AL162258.2, GATAD2B, LOC101928059, CRTC2, ENSG00000289103, MTX1, ARHGEF2, ARHGEF2-AS2, LAMTOR2, UBQLN4, LMNA, SEMA4A, MEF2D, AIM2, ENSG00000279430, TAGLN2, ATP1A4,
PEA15, DCAF8, DCAF8-DT, FCGR2A, ATF6, ATF6-DT, LOC124904671, AL356441.1, LOC112268276, POU2F1, CD247, AL359962.3, GORAB, GORAB-AS1, PRRC2C, VAMP4, SUCO, STX6, LINC01686, SMG7, SMG7-AS1, NCF2, NIBAN1, IPO9, IPO9-AS1,
LINC01353, ENSG00000288925, BTG2, BTG2-DT, PPP1R15B, ENSG00000288934, PIK3C2B, AC244034.2, RASSF5, CR1L, CD46P1, CD46, HHAT, NEK2-DT, ENSG00000233626, BATF3, AL929091.1, CAPN2, TP53BP2, ENSG00000288999, ZNF678, SNAP47, TARBP1, ENSG00000289377, LNCATV,
LYST, GPR137B, MTR, AL359764.3, ENSG00000272865, CATSPERE, HNRNPU, BX323046.1, ENSG00000235021, ZNF670-ZNF695, ZNF670, ENSG00000229672, PFKFB3, PFKFB3-AS1, UPF2, CAMK1D, OPTN, CCDC3, ENSG00000289266, PHYH, SEPHS1, ENSG00000289585, VIM, ARL5B, MLLT10,
COMMD3, COMMD3-BMI1, AL158211.3, ABI1, MASTL, YME1L1, WAC, ENSG00000254635, MAP3K8, ENSG00000289874, ZEB1, ZEB1-AS1, CREM, AL392046.1, ZNF33A, AC068898.1, ANK3, NRBF2, TSPAN15, P4HA1, PLAU, PPIF, TMEM254, ENSG00000230091, TSPAN14,
PTEN, STAMBPL1, FAS, ACTA2, AL157394.3, IFIT3, NOC3L, TCTN3, ZNF518A, AC021037.1, LCOR, KAZALD1, KAZALD1-DT, NOLC1, NFKB2, TRIM8, SFR1, GSTO2, MIR4482, WDR11, WDR11-DT, PLEKHA1, FAM24B, C10orf88B, MKI67,
PAOX, ENSG00000254536, TALDO1, PHLDA2, RHOG, AC022762.2, CAVIN3, SMPD1, RRP8, ILK, AC091564.2, TAF10, PPFIBP2, SYT9-AS1, ENSG00000289518, SBF2-AS1, AMPD3, BMAL1, TSG101, ENSG00000289499, ARL14EP, ARL14EP-DT, CAT, AL136146.2, PRR5L,
TRAF6, TTC17, AC087276.2, PHF21A, CELF1, CNOT12, AP000781.1, LPXN, PATL1, AP000777.1, FADS2, FADS3, AHNAK, AP001363.2, ROM1, EML3, STX5, STX5-DT, ZFTA, FKBP2, LOC114841035, BAD, GPR137, NRXN2, MAP4K2,
MAJIN, POLA2, ENSG00000285816, AP000944.6, FAUP4, ENSG00000290061, MALAT1, ZNRD2, ENSG00000260233, ENSG00000290026, MAP3K11, RELA, RELA-DT, EFEMP2, DPP3, ENSG00000255517, ZDHHC24, ACTN3, RBM4B, ANKRD13D, PPP1CA, AIP, GSTP1, SMIM38, ARAP1,
STARD10, ATG16L2, ENSG00000285693, FCHSD2, AP002761.2, P2RY6, DGAT2, DGAT2-DT, UVRAG, AP001189.5, LRRC32, AP001189.4, PAK1, RSF1, LINC02728, RAB30, RAB30-DT, EED, HIKESHI, FUT4, CWC15, KDM4D, MAML2, BIRC3, BIRC2,
ENSG00000288833, SLC35F2, ZC3H12C, LOC100132078, AP002008.1, SIK2, TTC12, TTC12-DT, LINC02703, AP000757.2, DDX6, AP004609.3, COX7CP3, CXCR5, SLC37A4, USP2-AS1, USP2, SORL1, SORL1-AS1, JHY, MIR4493, HYLS1, AP001318.1, DCPS, TIRAP-AS1,
AP002856.3, CCND2, ENSG00000285901, PLEKHG6, TAPBPL, CD27-AS1, ENSG00000255966, CHD4, ENSG00000285238, FOXJ2, LINC02366, ETV6, APOLD1, DDX47, BCAT1, ENSG00000255921, SSPN-AS1, ENSG00000247903, TM7SF3, BMAL2, KLHL42, MANSC4, AC009511.2, ABCD2, PLEKHA8P1,
ANO6, ENSG00000273015, ARID2, ENSG00000289229, SCAF11, ENSG00000289046, SENP1, PFKM, ZNF641, AC090115.1, RND1, RHEBL1, FMNL3, SLC4A8, GALNT6, ENSG00000257389, RARG, ESPL1, SP1, HOXC5, MIR615, LINC02381, CBX5, BLOC1S1, ENSG00000258311,
RAB5B, NABP2, CS, ENSG00000257303, PAN2, BAZ2A, R3HDM2, R3HDM2-DT, DDIT3, LOC128125814, ENSG00000287908, B4GALNT1, METTL1, EEF1AKMT3, LRIG3, MIRLET7I, LINC01465, MIRLET7IHG, AC048341.2, AC078814.1, SRGAP1, ENSG00000225422, ENSG00000251301, FRS2, ZFC3H1,
RAB21, PHLDA1, ENSG00000257839, NAP1L1, CSRP2, AC124784.1, SYT1, ENSG00000258048, PAWR, TMTC2, AC091214.1, CDK17, RNU4-41P, TMPO, TMPO-AS1, DRAM1, RPL9P24, C12orf75, TMEM263, TMEM263-DT, PPTC7, ADAM1B, RPL7AP60, OAS3, MAP1LC3B2,
TESC, ENSG00000258285, WSB2, CABP1, MIR7107, KDM2B, ORAI1, AC084018.2, DIABLO, MPHOSPH9, MTRFR, KMT5A, NCOR2, ENSG00000256128, ENSG00000279500, GALNT9, PGAM5, ENSG00000260131, USP12, ENSG00000230641, GTF3A, LNX2, ENSG00000186184, ENSG00000247381, ENSG00000232117,
N4BP2L1, ENSG00000288767, PROSER1, NHLRC3, LHFPL6, CCDC122, LACC1, CBY2, ENSG00000235366, PHF11, DLEU2, AL137060.3, SLAIN1, MIR3665, DOCK9, ENSG00000260992, ENSG00000285448, TPP2, LOC101927712, RAB20, ANKRD10, TUBGCP3, LAMP1, PARP2, AL355075.4,
RPPH1, EDDM3B, ARHGEF40, CDH24, HOMEZ, ZFHX2, JPH4, PSME1, CIDEB, LTB4R2, CBLN3, CMA1, BAZ1A-AS1, BAZ1A, NFKBIA, KLHL28, TOGARAM1, PRPF39, PRPF39-DT, AL139099.1, DNAAF2, ENSG00000214900, SIX4, HIF1A, ENSG00000258777,
LOC124900352, PPP2R5E, ENSG00000261242, WDR89, LOC105370532, ESR2, AL161756.1, ZBTB25, ZBTB1, AL355076.2, MIR625, GPHN, AL359232.1, RAD51B, ZFP36L1, ENSG00000289626, MAP3K9, MAP3K9-DT, MIDEAS, MIDEAS-AS1, BATF, FLVCR2, LINC01629, TMEM63C, LINC02328,
EML5, GPR68, AL135818.1, CCDC88C, SYNE3, SYNE3-AS1, ATG2B, GSKIP, CCDC85C, ENSG00000258404, LINC00239, HSP90AA1, WDR20, CINP, TECPR2, RCOR1, AL132801.1, TRAF3, ENSG00000259374, KLC1, AL132712.2, MIR4710, GPR132, TEDC1, NIPA1,
MIR8063, BMF, CHST14, MAPDA, LCMT2, SQOR, DUT, DUT-AS1, GABPB1, ENSG00000244879, GABPB1-IT1, TRPM7, LOC128092252, SPPL2A, AP4E1, ENSG00000273674, DMXL2, ENSG00000259712, MYO5A, RAB27A, AC018926.2, LDHAL6B, ENSG00000240163, LACTB, TRIP4,
DENND4A, PKM, NEO1, UBL7, UBL7-DT, MAN2C1, ENSG00000260274, SIN3A, AC105137.2, SNUPN, TMEM266, ETFA, TSPAN3, PSMA4, ST20-MTHFS, ENSG00000259642, AC015871.4, ENSG00000288604, ABHD17C, TLNRD1, LOC128071545, ENSG00000286488, ZSCAN2, WDR73, PDE8A,
HAPLN3, LINC00928, IDH2, ENSG00000272888, CHD2, MIR3175, NR2F2, LUNAR1, ENSG00000289271, FAM234A, PIGQ, NHLRC4, Z97653.1, UBE2I, AC120498.9, UNKL, MSRB1, ZNF598, KREMEN2, IL32, LOC105371062, LINC01569, MGRN1, USP7-AS1, LITAF,
MIR193BHG, MIR365A, SMG1, ENSG00000260352, SMG1P3, ENSG00000291073, UQCRC2, AC092119.2, EEF2K, SMG1P1, RRN3P3, ENSG00000291060, NSMCE1, NSMCE1-DT, IL4R, AC106739.1, IL27, AC145285.6, SPN, QPRT, PRRT2, ENSG00000238045, ENSG00000280893, MVP, PRR14,
MIR762HG, MIR4519, STX4, ZNF668, ZNF646, ENSG00000260782, HDIP1, NOD2, CYLD, CYLD-AS1, MIR3181, CFAP69P1, CX3CL1, CCDC102A, CFAP20, ENSG00000260927, ENSG00000260851, TRADD, FBXL8, FHOD1, RIPOR1, EDC4, NOB1, ATXN1L, ZFHX3,
MLKL, VN2R10P, KLHDC4, CYBA, AC135782.2, MYO1C, DPH1, TRPV3, PLD2, RNF167, SLC25A11, PFN1, SPAG7, RNASEK-C17orf49, BACC1, DLG4, EIF5A, ENSG00000224647, KCTD11, TMEM102, FGF11, ENSG00000272884, ZBTB4, ENSG00000181222, WRAP53,
TP53, KDM6B, PER1, PFAS, MFSD6L, PIK3R5, NTN1, PIGL, LINC03227, EPN2-AS1, SPECC1, MAP2K3, KSR1, TNFAIP1, IFT20, UNC119, NEK8, FLOT2, AC024267.6, NUFIP2, ENSG00000263370, UTP6, RHBDL3, AC024610.2, RFFL,
SLFN5, SLFN11, IKZF3, ZPBP2, RARA, ENSG00000287644, CCR7, ENSG00000279775, ENSG00000278954, KCNH4, STAT5A, STAT5B, STAT3, EZH1, PTGES3L-AARSD1, RUNDC1, PTGES3L, LSM12, HROB, UBTF, FMNL1, ENSG00000267121, SNX11, HOXB9, MIR196A1,
IGF2BP1, AC091133.3, FAM117A, SAMD14, RSAD1, CACNA1G, CACNA1G-AS1, MBTD1, UTP18, MMD, RNU6-1158P, RNF126P1, CUEDC1, VEZF1, ENSG00000280233, SRSF1, ENSG00000266086, ENSG00000279069, RNF43, CLTC, AC091271.1, MIR21, MED13, ENSG00000289293, CYB561,
LIMD2, STRADA, ICAM2, ERN1, ENSG00000289957, C17orf58, ARSG, SLC16A6, ENSG00000227036, JMJD6, METTL23, SYNGR2, LINC01993, CYTH1, AC022966.2, RNF213, AC120024.1, RPTOR, ENSG00000289764, NDUFAF8, PYCR1, FASN, CCDC57, THOC1, ENSG00000263884,
ENSG00000176912, YES1, AP000894.4, EMILIN2, ENSG00000289061, ENSG00000266397, ZBTB14, L3MBTL4, PIEZO2, AP001120.1, GNAL, PTPN2, LDLRAD4, ENSG00000267239, ESCO1, ABHD3, NPC1, TTC39C, SS18, INO80C, ENSG00000267140, ENSG00000289891, ENSG00000279366, SMAD7, SMAD4,
ENSG00000289868, POLI, ENSG00000277324, TCF4, ENSG00000231544, NEDD4L, LMAN1, PMAIP1, AC022726.1, BCL2, HMSD, CYB5A, PTGR3, NFATC1, BSG, PTBP1, ARHGAP45, SBNO2, MIDN, ENSG00000288704, CSNK1G2, MKNK2, PLEKHJ1, SF3A2, JSRP1,
LMNB2, LINC01775, GADD45B, THOP1, GNA15-DT, NFIC, APBA3, ZBTB7A, EBI3, YJU2, ENSG00000280247, TIPE1, TICAM1, ENSG00000267484, NRTN, RANBP3, RANBP3-DT, MLLT1, SLC25A23, CD70, RPL7P50, TNFSF14, TRIP10, CERS4, ENSG00000167774,
RPS28, NDUFA7, ENSG00000196605, MIR4322, S1PR2, ICAM1, ICAM4, TYK2, CDC37, MIR1181, PDE4A, C19orf38, RAB3D, TMEM205, CCDC159, ZNF491, AC008543.5, DHPS, ENSG00000285589, MIR5684, GCDH, IER2, AC011446.3, ENSG00000267598, MIR27A,
MIR23A, MIR24-2, IL27RA, AC022098.2, ENSG00000266913, TECR, NDUFB7, BRD4, LOC124904643, WIZ, MIR1470, ENSG00000279748, MRPL34, FCHO1, JAK3, KCNN1, ARRDC2, ENSG00000273654, JUND, MIR3188, PGPEP1, ELL, HOMER3, ENSG00000269019, ENSG00000064489,
RFXANK, ENSG00000213999, BORCS8, GATAD2A, CCNE1, AC008507.2, ANKRD27, CEBPG, ZNF302, SCGB2B2, ENSG00000279329, GRAMD1A, ENSG00000269303, FFAR1, KIRREL2, NFKBID, ENSG00000280194, TBCB, POLR2I, SPINT2, RASGRP4, HNRNPL, SIRT2, NFKBIB, PAK4,
ENSG00000288919, PLEKHG2, ITPKC, COQ8B, HNRNPUL1, TMEM91, TGFB1, B9D2, ATP1A3, ENSG00000285505, MEGF8, ENSG00000252200, CEACAM16-AS1, BCL3, RELB, FOSB, OPA3, EML2-AS1, FBXO46, SIX5, DMWD, PPP5C, MIR3190, MIR3191, BBC3,
BICRA, AC010519.1, BICRA-AS2, NOP53, PLA2G4C, ODAD1, EMP3, CA11, BCAT2, PPFIA3, PRR12, RRAS, MIR4749, AC018766.1, IL4I1, NR1H2, ENSG00000267905, ETFB, ENSG00000269403, ENSG00000269181, ZNF524, FIZ1, ZNF865, ZNF784, ZNF581,
ZNF837, RPS5, MIR4754, ENSG00000236790, AC092617.1, TAF1B, KLF11, RRM2, ODC1, ENSG00000257135, ENSG00000270488, LOC100506405, AC012456.2, SMC6, GEN1, MSGN1, ATAD2B, UBXN2A, ITSN2, AC012073.1, ENSG00000289567, RAB10, HADHA, HADHB, AGBL5-AS1,
OST4, SLC5A6, ATRAID, YIPF4, RNU6-951P, HAAO, ENSG00000288886, ENSG00000289082, ZFP36L2, MCFD2, RPS27A, CLHC1, VRK2, AC068193.1, BCL11A, REL, REL-DT, LGALSL, ENSG00000223935, AFTPH, ENSG00000260101, LINC02579, LOC105369167, APLF, FBXO48,
AAK1, EMX1, TET3, AC073046.1, WBP1, HTRA2, GCFC2, AC005034.6, RNF103, ENSG00000287362, ASTL, DUSP2, AC012307.1, NEURL3, ARID5A, RNU7-96P, MITD1, MRPL30, IL1R1, IL18R1, EDAR, SLC20A1, ENSG00000237753, ACTR3, AC110769.2,
ACTR3-AS1, CCDC93, ENSG00000279227, GYPC, BIN1, MAP3K2, MAP3K2-DT, AC093787.2, DARS1, DARS1-AS1, CXCR4, NMI, NR4A2, LY75, LY75-CD302, TANK, IFIH1, GCA, CYBRD1, SLC25A12, SP3, ENSG00000289296, NFE2L2, AC079305.1, PLEKHA3,
ENSG00000234663, MIR1245A, MIR1245B, WDR75, ENSG00000288866, STAT1, SF3B1, SATB2, CFLAR, CFLAR-AS1, CASP8, ICA1L, ENSG00000223725, CREB1, METTL21A, LANCL1, TNS1, ARPC2, AAMP, PNKD, TMBIM1, CTDSP1, AC021016.3, USP37, CNOT9,
WNT10A, LOC124906119, AP1S3, DOCK10, TRIP12, ENSG00000289157, GPR55, ENSG00000289018, PTMA, COPS7B, PDE6D, RNU6-107P, LOC124900521, ILKAP, ING5, FAM110A, NSFL1C, LZTS3, ENSG00000289183, RASSF2, PCNA, SEC23B, NXT1, ENSG00000234832, ACSS1,
GINS1, ASXL1, NOL4L, DNMT3B, DLGAP4, TGIF2, DLGAP4-AS1, TGIF2-RAB5IF, SAMHD1, RBL1, AL136172.1, RN7SL116P, PLCG1-AS1, RNU6-743P, ADA, STK4, WFDC5, SDC4, SYS1, SYS1-DBNDD2, MMP9, CD40, CDH22, SLC35H1, LOC124904917,
ELMO2, ZNFX1, ZFAS1, SLC9A8, ADNP, ADNP-AS1, PFDN4, GNAS, LSM14B, ENSG00000289236, PTK6, LIME1, RNU1-134P, SAMD10, C20orf204, AL355803.1, TCEA2, MIR155HG, MIR155, JAM2, RWDD2B, CFAP298, CFAP298-TCP10L, ENSG00000230212, ATP5MFP1,
ENSG00000238141, ZNF295-AS1, SLC37A1, KRTAP12-5P, LOC101928796, ADA2, SEPTIN5, KLHL22, LOC107985532, YPEL1, LOC124905170, AP000355.1, PITPNB, TTC28-AS1, ENSG00000277460, OSM, HMGXB4, CSF2RB, RAC2, GGA1, LGALS1, PLA2G6, CBY1, FAM227A, SUN2,
APOBEC3B, APOBEC3H, RBX1, ZC3H7B, ACO2, TOB2, ENSG00000289841, SREBF2, LOC101927344, PARVB, PPARA, BRD1, BX539320.1, PIM3, MIR6821, MAPK11, SCO2, LOC124906209, BHLHE40, RAD18, SETD5, THUMPD3-AS1, MTMR14, CIDEC, JAGN1,
PRRT3, LINC00852, RBSN, ENSG00000289750, SGO1, ENSG00000231304, UBE2E1, NKIRAS1, TOP2B, MIR4442, RBMS3, GLB1, TMPPE, WDR48, SCN11A, AC099541.1, LINC01988, DHX30, MAP4, BSN, BSN-DT, HYAL3, NAA80, C3orf18, ALAS1,
GNL3, PBRM1, PRKCD, MAGI1, ARL6IP5, FOXP1, LINC00877, MTCO3P47, PPP4R2, LINC00973, TOMM70, LNP1, ZBTB11, ZBTB11-AS1, NFKBIZ, ALCAM, LINC01215, CIP2A, DZIP3, GCSAM, TBILA, RMP64, NEPRO-AS1, QTRT2, CCDC191,
ARHGAP31, ARHGAP31-AS1, POGLUT1, PLA1A, GSK3B, GSK3B-DT, CD86, HACD2, ENSG00000239523, PLXNA1, H1-10, ATP2C1, TOPBP1, ENSG00000291042, AC016931.1, TSC22D2, ZBBX, MYNN, SKIL, FNDC3B, ECT2, TBL1XR1, FXR1, SOX2-OT, EIF4A2,
AC112907.3, RPL39L, LPP, LPP-AS2, LOC102724877, LOC124909475, MELTF-AS1, LRCH3, ATP5ME, MYL5, TMEM175, GAK, CTBP1, CTBP1-DT, NELFA, ENSG00000249673, AFAP1-AS1, PI4K2B, SEPSECS, ENSG00000281501, RBPJ, TLR1, KLHL5, AC108471.3, ENSG00000271278,
CLOCK, CEP135, EXOC1-AS1, COX18, ODAPH, CXCL10, AC107072.1, CCNG2, LOC101928893, ARHGAP24, PPM1K-DT, PDLIM5, MTTP, DAPP1, PPP3CA, NFKB1, AF213884.3, UBE2D3, ENSG00000246560, ENSG00000288913, ENSG00000249519, AP1AR, ENSG00000260526, NEUROG2, NEUROG2-AS1,
ANK2, SPRY1, HSPA4L, JADE1, SCLT1, C4orf33, AC093916.1, NOCT, ELF2, ENSG00000288785, IL15, ZNF827, TRIM2, ENSG00000288637, ETFDH, C4orf46, PPID, TKTL2, HPF1, GALNT7, GALNT7-DT, HMGB2, ENSG00000288728, AGA, ENSG00000177822,
AC108142.1, ING2, ING2-DT, IRF2, IRF2-DT, AC099343.4, LINC01093, LPCAT1, ANKRD33B, ENSG00000248693, PDZD2, SUB1, PRLR, ENSG00000248587, EGFLAM-AS4, AC114977.2, PTGER4, ENSG00000289540, AC008875.1, NIM1K, PARP8, ENSG00000289056, CDC20B, MIR449C, PLPP1,
IL6ST, IL6ST-DT, GPBP1, ENSG00000289152, KIF2A, ENSG00000288643, PIK3R1, ENSG00000248884, POC5, WDR41, ENSG00000250330, LYSMD3, AC123595.1, AC123595.2, ELL2, AC104123.1, FABP5P5, ERAP1, LINC02115, PJA2, KCNN2, TNFAIP8, SLC12A2, SLC12A2-DT, SLC22A4,
IRF1, SEPTIN8, AC005355.1, SEC24A, SAR1B, C5orf24, PSD2-AS1, DIAPH1-AS1, DIAPH1, ENSG00000228737, PCDH1, CD74, SYNPO, TNIP1, ENSG00000289970, ANXA6, MIR3142HG, MAT2B, LINC01366, STK10, ERGIC1, BNIP1, ENSG00000253172, CPEB4, RAB24,
PRELID1, N4BP3, CLK4, CANX, MAML1, MGAT1, ENSG00000280161, TRIM41, DUSP22, ENSG00000287265, BPHL, RIOK1, CAGE1, TFAP2A, TMEM14C, TMEM14B, TMEM14B-DT, ENSG00000272162, MAK, THAP12P5, HIVEP1, LOC100130357, CD83, 5S_rRNA, MYLIP,
ATXN1, ENSG00000229931, NUP153, ENSG00000272269, TPMT, KDM1B, KIAA0319, C6orf62, ENSG00000288851, GMNN, RIPOR2, LOC105374981, CMAHP, SLC17A1, BTN2A2, H4C9, ENSG00000290032, AL358933.1, ZSCAN16-AS1, ZNF76, MAPK14, BRPF3, ENSG00000246982, CMTR1, ENSG00000204110,
ZFAND3, FOXP4, FOXP4-AS1, TFEB, USP49, CNPY3, ENSG00000287825, SRF, ENSG00000245261, TJAP1, MAD2L1BP, GTPBP2, TMEM63B, MRPL14, NFKBIE, CD2AP, ENSG00000270761, CILK1, FBXO9, DST, LMBRD1, COL19A1, EEF1A1, ENSG00000229862, ZNF292,
LOC124901355, CNR1, PNRC1, PNISR, ENSG00000228506, USP45, ENSG00000289925, NCOA7, SAMD3, EPB41L2, AL596188.1, MAP3K5, PEX7, ENSG00000220412, TNFAIP3, ENSG00000237499, LOC124900217, LINC01625, PLAGL1, STX11, AL138916.2, STXBP5-AS1, ENSG00000236591, LOC124901426, TAB2,
ZC3H12D, GINM1, RAET1K, AL078582.1, RPL31P29, SCAF8, SYTL3, EZR, QKI, ENSG00000270419, PRKAR1B-AS1, ENSG00000225981, LFNG, ZNF890P, ENSG00000188365, AC093620.1, AC006483.2, RNU6-218P, AC006042.1, AHR, LOC101927609, ENSG00000283321, ENSG00000236318, POLR1F, LOC101927769,
CDCA7L, KBTBD2, MATCAP2, ANLN, CDK13, ENSG00000259826, TPST1, TYW1B, SBDSP1, BCL7B, RFC2, HIP1, HSPB1, ZP3, ENSG00000233491, TMEM243, Y_RNA, CDK14, AC000065.2, AC000065.1, CDK6, CDK6-AS1, BAIAP2L1, SMURF1, MCM7,
AP4M1, CASTOR3P, MEPCE, TSC22D4, GNB2, ACHE, MUC12-AS1, AP1S1, RPSAP46, FBXL13, ARMC10, ENSG00000228393, KMT2E, ENSG00000239569, SRPK2, RINT1, AC005050.3, SLC26A4, ENSG00000233705, CBLL1, CBLL1-AS1, DLD, IMMP2L, IFRD1, LOC128031837,
ENSG00000288640, CAV1, ENSG00000004866, MIR6132, HILPDA, HILPDA-AS1, ENSG00000273184, METTL2B, LOC392787, IRF5, TSPAN33, AHCYL2, UBE2H, ENSG00000244036, LINC-PINT, AC008154.1, CYREN, AC083862.3, TRIM24, PARP12, BRAF, FAM131B-AS2, ZYX, KRABD3, MIR3907,
LINC01003, ENSG00000217825, RNF32, RNF32-DT, LMBR1, MIR153-2, DYNC2I1, FAM167A, CTSB, LONRF1, MTUS1, ENSG00000253125, CHILL1, LOC254896, ENSG00000284956, LOXL2-AS1, ENSG00000253535, PPP2R2A, DUSP4, AC084024.3, PLEKHA2, GPAT4, ENSG00000253133, ANK1, ENSG00000271938,
ENSG00000289603, IKBKB, IKBKB-DT, CHRNA6, FNTA, KCNB2, LY96, GDAP1, AC103952.1, IL7, ENSG00000285744, HEY1, LINC01607, ZBTB10, RMDN1, PARAIL, ENSG00000275103, NBN, GEM, CFAP418, CFAP418-AS1, NIPAL2, SPAG1, AP003472.2, ENSG00000253395,
RRM2B, ENSG00000246263, UBR5, KLF10, LOC101927245, ENSG00000253669, AZIN1, ENSG00000289653, RPL5P24, EBAG9, EBAG9UORF, AC016405.2, ZHX2, ENSG00000272384, AC135166.1, SQLE, SQLE-DT, PVT1, MIR1204, MIR1207, LOC124902027, DENND3-AS1, MAFA, PLEC, GRINA,
CYC1, SCRT1, VPS28, COMMD5, PLGRKT, UHRF2, ZDHHC21, DENND4C, MLLT3, MOB3B, ENSG00000285103, RIGI, DNAJA1, APTX, B4GALT1, B4GALT1-AS1, RPP25L, PIGO, PIGO-AS1, LOC101926948, CCDC107, RMRP, CREB3, TLN1, MIR6853,
SLC25A51, ENSG00000232815, TJP2, RORB, RFK, GAS1RR, ECM2, NINJ1, MIRLET7A1HG, CDC14B, TDRD7, AL512590.3, TGFBR1, ENSG00000277465, NIPSNAP3A, INIP, FKBP15, SLC31A1, ENSG00000282897, AKNA, AL138895.1, WHRN, ENSG00000230284, TRAF1, ZBTB26,
DENND1A, NEK6, NR6A1, ENSG00000236643, WDR38, ST6GALNAC6, ST6GALNAC6-1, SLC25A25, NAIF1, AL158207.2, RAPGEF1, GTF3C4, DDX31, GTF3C5, LOC105376306, MED22, RPL7A, ADAMTS13, WDR5, ENSG00000273249, TMEM250, SNAPC4, INPP5E, SEC16A, C9orf163,
ENSG00000148362, LINC02908, FUT7, SAPCD2, LRRC26, STPG3-AS1, NELFB, NRARP, EHMT1, HMGN1P33, RPS6KA3, SMS, EIF2S3, SNRPEP9, TASL, DYNLT3, BCOR, ENSG00000270499, UBA1, PIM2, GRIPAP1, TFE3, PRICKLE3, UBQLN2, ARHGEF9,
AMER1, AL356317.2, IL2RG, ENSG00000285171, MED12, ATRX, SLC25A43, UPF3B, STAG2, ENSG00000232412, RAP2C, RAP2C-AS1, ATP11C, MTMR1, FLNA, RPL10, TAFAZZIN, LAGE3, ENSG00000224978, LINC01409, ENSG00000291215, ENSG00000272438, SAMD11, NOC2L, KLHL17,
AGRN, C1orf159, LINC01342, MIR429, AL390719.2, TNFRSF18, AL162741.1, DVL1, CCNL2, MRPL20-AS1, ANKRD65, ENSG00000269737, SLC35E2B, CDK11A, ENSG00000227775, NADK, TMEM52, AL590822.1, AL513477.2, PANK4, AL139246.5, ENSG00000238164, TNFRSF14, WRAP73, GFOD3P,
LRRC47, C1orf174, LINC01134, GPR153, AL031848.2, TNFRSF25, NOL9, TAS1R1, PHF13, KLHL21, PARK7, RERE, SLC2A5, MIR34AHG, LNCTAM34A, H6PD, SLC25A33, TMEM201, KIF1B, PEX14, EXOSC10, ENSG00000230337, FBXO6, AGTRAP, NPPB,
PLOD1, MIIP, RPL10P17, LOC124900427, EFHD2, LOC124903852, CTRC, DNAJC16, AGMAT, ENSG00000237301, DDI2, PLEKHM2, ENSG00000270620, ZBTB17, AL355994.3, ENSG00000291077, CPLANE2, FBXO42, CROCCP3, NBPF1, ENSG00000268869, RNU1-2, ATP13A2, ENSG00000288636, UBR4,
EMC1-AS1, MRTO4, EMC1, CAPZB, TMCO4, OTUD3, PLA2G2D, DDOST, SH2D5, AL663074.1, HP1BP3, MIR1256, EIF4G3, AL031005.2, ECE1, ECE1-AS1, USP48, CDC42, KDM1A, TEX46, HNRNPR, ZNF436, RPL11, LYPLA2, HMGCL,
SRSF10, IFNLR1, ENSG00000232298, STPG1, NIPAL3, RCAN3AS, SRRM1, CLIC4, SYF2, AL031432.4, ENSG00000284657, RSRP1, AL031432.3, ENSG00000261349, TMEM50A, MTFR1L, AL020996.1, AUNIP, AL033528.2, PAQR7, PAFAH2, PDIK1L, CEP85, UBXN11, CD52,
DHDDS, ENSG00000224129, RN7SL679P, LOC124904769, ARID1A, ENSG00000290006, ZDHHC18, GPN2, NUDC, TENT5B, SLC9A1, ENSG00000214973, WASF2, LOC105376892, STX12, PPP1R8, ENSG00000286433, XKR8, AL512288.1, EYA3, PTAFR, ATP5IF1, ENSG00000290123, SESN2, RCC1,
SNHG3, TRNAU1AP, SRSF4, MECR, MATN1-AS1, LAPTM5, ENSG00000284543, HCRTR1, COL16A1, SPOCD1, AL136115.3, EIF3I, TMEM234, BSDC1, RNF19B, AL513327.3, DLGAP3, TMEM35B, ENSG00000284773, ZMYM6, ZMYM1, ENSG00000271741, NCDN, KIAA0319L, CLSPN,
AGO3, EVA1B, STK40, LSM10, OSCP1, MIR6732, MEAF6, SNIP1, CDCA8, EPHA10, MTF1, INPP5B, SF3A3, UTP11, AL354702.2, RRAGC, RRAGC-DT, NDUFS5, OXCT2P1, PPIEL, PABPC4, OXCT2, LOC130932201, LINC02811, MFSD2A,
ZMPSTE24, ENSG00000259943, ZFP69B, ZNF684, CITED4, CTPS1, ENSG00000204060, EDN2, FOXJ3, ZMYND12, PPCS, CCDC30, PPIH, YBX1, ENSG00000285728, P3H1, C1orf50, ENSG00000283580, ZNF691, ZNF691-DT, SLC2A1-DT, MPL, CDC20, CDC20-DT, ELOVL1,
ENSG00000288772, MED8, SZT2, ENSG00000236200, ST3GAL3-AS1, ARTN, IPO13, ENSG00000288573, ATP6V0B, CCDC24, SLC6A9, ENSG00000227163, ENSG00000226804, ENSG00000227994, DMAP1, ERI3, RNU5F-1, KIF2C, PLK3, HPDL, GPBP1L1, RAD54L, NSUN4, ENSG00000291138, MOB3C,
CYP4Z1, LINC00853, ENSG00000225506, AL109659.1, ENSG00000291246, FAF1-AS1, CDKN2C, ENSG00000290102, EPS15, EPS15-AS1, OSBPL9, RNA5SP48, BTF3L4, CC2D1B, AL513218.2, ORC1, PRPF38A, CZIB, CZIB-DT, LRP8, ENSG00000225675, TCEANC2, TMEM59, MIR4781, SSBP3,
ENSG00000260971, LINC01767, MYSM1, ENSG00000237352, FGGY, CYP2J2, NFIA-AS2, PATJ, ENSG00000271200, USP1, ITGB3BP, EFCAB7, ROR1-AS1, CACHD1, LINC01359, AK4, LEPR, LEPROT, SLC35D1, C1orf141, GADD45A, DEPDC1, DEPDC1-AS1, LRRC40, SRSF11,
ANKRD13C, ANKRD13C-DT, ZRANB2, ZRANB2-DT, ERICH3, CRYZ, TYW3, ZZZ3, MIGA1, RNA5SP21, FUBP1, DNAJB4, AC103591.3, AL157944.1, ENSG00000233008, SAMD13, RPF1, SPATA1, GNG5, ENSG00000284882, CTBS, ENSG00000289881, MCOLN2, C1orf52, ZNHIT6,
SH3GLB1, CLCA4-AS1, LINC01140, LRRC8C, LRRC8C-DT, ENSG00000271949, LRRC8D, ENSG00000229201, LINC02788, ENSG00000225446, ZNF644, HFM1, CDC7, RN7SL653P, GFI1, EVI5, LOC124900443, MTF2, TMED5, CCDC18, ENSG00000224093, BCAR3, MIR760, AL049796.1, ABCD3,
AC118469.2, SLC44A3-AS1, CNN3, ENSG00000235501, RNU4-75P, AGL, SLC35A3, AC118553.1, ENSG00000283761, ENSG00000230402, AC104506.1, S1PR1, ENSG00000225938, LINC01307, RNPC3, RNPC3-DT, PRMT6, NTNG1, ENSG00000289612, EEIG2, PRPF38B, ENSG00000290126, AL356488.2, SCARNA2, CFAP276,
ATXN7L2, AMPD2, GNAT2, GSTM4, AHCYL1, STRIP1, LOC105378895, CD53, LRIF1, AL360270.3, CHI3L2, DENND2D, AL356387.1, ENSG00000232240, CIMAP3, WDR77, ATP5PB, INKA2, INKA2-AS1, CTTNBP2NL, WNT2B, ST7L, CAPZA1, MOV10, RHOC,
LRIG2, LRIG2-DT, PHTF1, DCLRE1B, AP4B1, HIPK1, BCAS2, SLC22A15, MAB21L3, RNU6-817P, ATP1A1-AS1, IGSF3, MIR320B1, MAN1A2, WDR3, GDAP2, WARS2, WARS2-AS1, AL359915.1, LINC01780, GAPDHP74, ENSG00000235595, PHGDH, ZNF697, NOTCH2,
ENSG00000223804, ENSG00000290569, NBPF26, NOTCH2NLR, RNVU1-19, AC253572.2, ENSG00000226067, ENSG00000281741, RNVU1-4, RNVU1-15, RNVU1-26, RNVU1-14, AC245014.3, NBPF20, RNVU1-31, POLR3C, RNF115, NUDT17, PIAS3, PEX11B, GNRHR2, LIX1L, NBPF12, RNVU1-8, AC241644.3,
RNVU1-7, NBPF11, ENSG00000235988, RNVU1-3, ENSG00000274020, ENSG00000280649, ENSG00000285062, ENSG00000274265, ENSG00000289614, ENSG00000286185, NOTCH2NLC, ENSG00000206828, LINC00869, H2AC20, SF3B4, OTUD7B, MRPS21, PRPF3, RPRD2, RN7SL473P, CTSS, SETDB1, C1orf56, AL592424.1, TIPE2,
LYSMD1, ENSG00000163156, TMOD4, PSMD4, PI4KB, AL391069.3, PSMB4, SNX27, RIIAD1, MRPL9, OAZ3, S100A10, AL450992.1, LCE3D, IVL, S100A2, S100A14, SNAPIN, NPR1, SLC39A1, AL358472.4, CREB3L4, AL358472.3, JTB, JTB-DT,
RAB13, ENSG00000285641, TPM3, ATP8B2, IL6R-AS1, UBE2Q1, ADAR, PYGO2, ENSG00000271380, SHC1, CKS1B, FLAD1, ZBTB7B, ADAM15, EFNA1, SLC50A1, MUC1, THBS3-AS1, MIR92B, THBS3, GBA1LP, GBA1, ENTREP3, SCAMP3, HCN3,
FDPS, ASH1L, ASH1L-AS1, MSTO1, AL353807.2, DAP3, YY1AP1, GON4L, SYT11, RIT1, KHDC4, MIR6738, ARHGEF2-AS1, SSR2, LOC105371729, SLC25A44, TSACC, CCT3, AL139130.1, MIR9-1HG, MIR9-1, IQGAP3, AL365181.3, BCAN-AS2, PRCC,
AL590666.5, SH2D2A, INSRR, NTRK1, MIR765, ETV3L, ETV3, ENSG00000286151, FCRL5, AL138899.1, ACKR1, DUSP23, SLAMF8, ENSG00000290105, CFAP45, PEX19, COPA, NCSTN, VANGL2, SLAMF1, AL121985.1, CD244, ITLN2, TSTD1, ENSG00000270149,
ARHGAP30, KLHDC9, DEDD, UFC1, SDHC, AL592295.4, AL592295.5, DUSP12, NOS1AP, LRRC52, UCK2, TMCO1, ENSG00000203307, AL596087.3, FAM78B, ENSG00000234142, POGK, DUTP6, ENSG00000272205, RCSD1, AL031733.2, MPZL1, TIPRL, SFT2D2, XCL2
